Organism: Gallus gallus
Source: miRDB v6.0
Method: targets predicted by MirTarget, scored from 50 to 100; a score above 80 is most likely real

Predicted targets, score 80 to 90 (102):
ZFYVE26, CEP70, VGLL3, SOWAHA, CA5A, CELF4, CDIN1, RBMS1, PDZD11, RCN1, ABHD17C, GATM, CCR6, ERCC6, PRKAR2A, PDPR, AGAP1, NRAS, PLAGL2, TLCD5D, ADAM22, NECTIN3, LBR, MPZL3, TMED5,
SEMA4G, CHAC1, SLC35D3, UHRF1, BTG2, KLHL9, DISC1, MYCN, ZC3H3, KDM3A, SHISA5, DMD, MAP3K1, TRAM2, PIGA, POGLUT1, EPHA4, DCUN1D3, SLC6A1, LMLN, OSBPL3, PLCXD1, WDFY2, PCTP, ADRB2,
SLC10A7, CADM2, TSC22D2, COL4A6, FNIP2, TASOR, CNTRL, PAPPA, EDN1, RAB38, BEGAIN, WNK4, TMEM74, GAS7, PRPF38B, ZNF710, NEXMIF, STRBP, SEC24C, USP38, TBKBP1, ONECUT3, COL24A1, SLF2, METTL4,
KLF9, MAP4K3, FGF6, ARNT2, NOL4L, MAP4K4, LBH, MGAT4A, TTC39B, UHRF2, GALNT1, FIGNL2, SMARCAD1, USP47, GPCPD1, ACER2, LGR4, ABCC5, HDLBP, IGF2BP2, NGF, PCGF3, FRMD4B, HOXB1, ACSL6,
TPGS2, PDS5B

Predicted targets, score 90 to 100 (72):
IGF2BP3 FIGN ENTREP2 IGDCC3 KIAA0753 PBX3 XKR6 BACH1 PRTG STK40 INTS6L CPEB1 BZW1 COL4A1 ITGA4 COL1A2 LIN28B GNPTAB ABCB9 ACVR1C KPNA5 IL13RA1 IGDCC4 FGD6 GTF3C6
TNFAIP2 DDX19 SLC26A9 WNT9B DAGLA ACER3 CDC34 COL3A1 LRIG3 PXDN MAPK4 DOT1L CCNJ YOD1 HAS2 ADAMTS6 LSM11 GNG5 B3GNT7 TMPRSS2 ARID3C DCLRE1C GLT1D1 SEC14L1 VSTM5
SALL4 CA7 E2F5 LRIG1 ONECUT2 AGO4 AKAP6 GLRX5 PBX4 STARD13 DLC1 UTRN NR6A1 PLCXD2 COL4A2 TGFBR1 KATNBL1 BCAT1 SALL3 SFMBT1 ZNF326 TMEM65

Transcript models since retired from RefSeq, score 80 or more (52):
XM_015300265, XM_015278277, XM_015284511, XM_422058, XM_015294823, XM_015278743, XM_015277857, XM_015284306, XM_015278278, XM_015278520, XM_015280344, XM_015287789, XM_015284510, XM_015286930, XM_015275834, XM_015299708, XM_015286932, XM_015287788, XM_015296458, XM_015277823, XM_015284307, XM_003640569, XM_015278653, XM_015278625, XM_015291913,
XM_015287792, XM_015278518, XM_015284308, XM_015287794, XM_015285551, XM_015277962, XM_015291907, XM_015299865, XM_015274715, XM_015301620, XM_015291495, XM_015283627, XM_015289203, XM_015277824, XM_015286929, XM_015286042, XM_015277955, XM_015285550, XM_015276045, XM_015287791, XM_015284587, XM_015286931, XM_015277961, XM_015276224, XM_004943633,
XM_015279699, XM_015277959

microRNA: gga-let-7f-5p
